# 22q11 Deletion Syndrome

Organism: Homo sapiens
Source: Rat Genome Database disease ontology annotations
Evidence codes: EXP inferred from experiment; ISO sequence orthology

Condition with a variable constellation of phenotypes due to deletion polymorphisms at chromosome location 22q11. It encompasses several syndromes with overlapping abnormalities including the DIGEORGE SYNDROME, VELOCARDIOFACIAL SYNDROME, and CONOTRUNCAL AMOMALY FACE SYNDROME. In addition, variable developmental problems and schizoid features are also associated with this syndrome. (From BMC Med Genet. 2009 Feb 25;10:16) Not all deletions at 22q11 result in the 22q11deletion syndrome.

Genes annotated directly (3):
- FGF8 (fibroblast growth factor 8): EXP from CTD PMID:12223415
- SIX1 (SIX homeobox 1): ISO PMID:21364285
- TBX1 (T-box transcription factor 1): ISO PMID:16452092

Further genes annotated to more specific terms (33):
- ABCA3 (ATP binding cassette subfamily A member 3)
- TP53 (tumor protein p53)
- EDNRA (endothelin receptor type A)
- DVL1P1 (dishevelled segment polarity protein 1 pseudogene 1)
- ZNF366 (zinc finger protein 366)
- HOXA3 (homeobox A3)
- FOXN1 (forkhead box N1)
- PRICKLE1 (prickle planar cell polarity protein 1)
- DGCR6 (DiGeorge syndrome critical region gene 6)
- ARVCF (ARVCF delta catenin family member)
- LOC130066992
- DOCK1 (dedicator of cytokinesis 1)
- LOC130066983
- MAPK1 (mitogen-activated protein kinase 1)
- DVL1 (dishevelled segment polarity protein 1)
- CHRD (chordin)
- DGCR2 (DiGeorge syndrome critical region gene 2)
- TRAPPC10 (trafficking protein particle complex subunit 10)
- DGCR8 (DGCR8 microprocessor complex subunit)
- COMT (catechol-O-methyltransferase)
- TGFBR2 (transforming growth factor beta receptor 2)
- HNF1A (HNF1 homeobox A)
- ALDH1A2 (aldehyde dehydrogenase 1 family member A2)
- NDST1 (N-deacetylase and N-sulfotransferase 1)
- CRKL (CRK like proto-oncogene, adaptor protein)
- ESS2 (ess-2 spliceosome associated protein)
- KAT6A (lysine acetyltransferase 6A)
- DGCR (DiGeorge syndrome chromosome region)
- TERT (telomerase reverse transcriptase)
- PLXND1 (plexin D1)
- DICER1 (dicer 1, ribonuclease III)
- VEGFA (vascular endothelial growth factor A)
- UFD1 (ubiquitin recognition factor in ER associated degradation 1)

Identifier: DOID:9001460
Synonyms: 22q11 Deletion Syndromes
Parent terms: is a chromosomal deletion syndrome; is a hypoparathyroidism; is a congenital heart disease; is a Lymphatic Abnormalities; is a Multiple Abnormalities; is a Craniofacial Abnormalities
Child terms with annotated genes: chromosome 22q11.2 deletion syndrome, distal (1); DiGeorge syndrome (30); velocardiofacial syndrome (8)
